# IFI44L

Organism: Homo sapiens
Source: miEAA, miRTarBase mature

microRNAs (19):
hsa-miR-124-3p, hsa-miR-1248, hsa-miR-146a-3p, hsa-miR-146a-5p, hsa-miR-15b-3p, hsa-miR-301a-5p, hsa-miR-301b-5p, hsa-miR-34b-3p, hsa-miR-3921, hsa-miR-4256, hsa-miR-4653-5p, hsa-miR-4750-3p, hsa-miR-4768-5p, hsa-miR-6759-3p, hsa-miR-6809-3p, hsa-miR-6817-3p, hsa-miR-6833-3p, hsa-miR-6873-3p, hsa-miR-7110-3p
